mRNA metabolic process (GO:0016071)
Mus musculus, miEAA, GO Annotations indirect mature

microRNAs (4):
mmu-miR-136-5p mmu-miR-26a-5p mmu-miR-3074-5p mmu-miR-340-5p
